Methyl 4-hydroxycinnamate
Homo sapiens, Probes & Drugs

Targets (7):
- CA1 (carbonic anhydrase 1): biochemical pActivity 6.11
- CA9 (carbonic anhydrase 9): biochemical pActivity 6.07
- CA7 (carbonic anhydrase 7): biochemical pActivity 6.09
- CA14 (carbonic anhydrase 14): biochemical pActivity 6.08
- CA12 (carbonic anhydrase 12): biochemical pActivity 6.09
- CA2 (carbonic anhydrase 2): biochemical pActivity 6.1
- TYR (tyrosinase): biochemical pActivity 4.52
